GO term: dihydropyrimidine dehydrogenase (NADP+) activity
Species: Canis lupus familiaris
Database: Gene Ontology annotations
Description: Catalysis of the reaction: 5,6-dihydrouracil + NADP+ = uracil + NADPH + H+.
Identifier: GO:0017113
Synonyms: dihydropyrimidine dehydrogenase activity
Parent terms: is a oxidoreductase activity, acting on the CH-CH group of donors, NAD or NADP as acceptor
Aspect: molecular function
Evidence codes: IEA electronic annotation

Genes annotated directly (1):
- DPYD (dihydropyrimidine dehydrogenase): enables, IEA
